GO term: vesicle transport along microtubule
Species: Homo sapiens
Database: Gene Ontology annotations
Description: The directed movement of a vesicle along a microtubule, mediated by motor proteins. This process begins with the attachment of a vesicle to a microtubule, and ends when the vesicle reaches its final destination.
Identifier: GO:0047496
Synonyms: microtubule-based vesicle localization
Parent terms: is a organelle transport along microtubule; is a vesicle cytoskeletal trafficking
Child terms with annotated genes: plus-end-directed vesicle transport along microtubule (5); synaptic vesicle transport along microtubule (17); anterograde neuronal dense core vesicle transport (4); retrograde neuronal dense core vesicle transport (5)
Aspect: biological process
Evidence codes: IBA biological aspect of ancestor; IDA direct assay; IEA electronic annotation; IMP mutant phenotype; ISS sequence or structural similarity

Genes annotated directly (7):
- HTT (huntingtin): involved in, IMP PMID:20515468; IBA
- PAFAH1B1 (platelet activating factor acetylhydrolase 1b regulatory subunit 1): involved in, ISS PMID:10729324
- DYNC1I1 (dynein cytoplasmic 1 intermediate chain 1): involved in, IMP PMID:24561039; ISS
- RAB1A (RAB1A, member RAS oncogene family): involved in, IMP PMID:21303926
- CLN3 (CLN3 lysosomal/endosomal transmembrane protein, battenin): involved in, IMP PMID:22261744; IBA
- MAP2K1 (mitogen-activated protein kinase kinase 1): involved in, IEA
- KIF5B (kinesin family member 5B): involved in, IDA PMID:28426968; ISS; IBA

Genes annotated directly: involved in, IBA (14):
BICDL1, BICDL2, CDR2L, HAP1, KIF16B, KIF28P, KIF5A, KIF5C, KIFC2, NDE1, NDEL1, TRAK1, TRAK2, VAMP7

Further genes annotated to more specific terms (25):
BLOC1S4, SYBU, KIF3B, FYCO1, BLOC1S5, AP3S1, AP3M2, AP3S2, KIFAP3, SNAPIN, BLOC1S2, AP3B2, KIF13A, AP3D1, AP3B1, KIF1A, TRIM46, KIF1B, KIF1C, DTNBP1, KIF3A, AP3M1, BLOC1S1, BLOC1S3, BLOC1S6
